PMC4755889 F3
Homo sapiens, Enrichr library PFOCR Pathways 2023

Study: PMC4755889
Set type: genes read from a pathway figure of a published paper
Resource: https://pfocr.wikipathways.org/

Genes (14):
CDC25A, CDC6, CDK1, E2F4, LATS1, LATS2, LIN52, MCM3, MCM4, MCM6, POLA1, RBBP4, RUNX2, TAFAZZIN
